PMC9006169-Table1.XLSX-Univariate Cox regression-Down Regulated Genes In RRA Analysis
Homo sapiens, Enrichr library Rummagene signatures

Study: PMC9006169
Set type: gene sets mined from supplementary tables of open-access papers
Resource: https://rummagene.com/

Labelled down (60):
ADH1A, ADH1B, ADH1C, AHNAK2, ANO9, ATP13A5, BARD1, CCL27, CDHR1, CERS6, CHP2, CLDN1, CLDN8, CYP3A43, CYP3A5, CYP4B1, DAAM1, DEGS1, DLG2, DLG5, EFNA4, EPCAM, EPPK1, EXPH5, F3,
FCGBP, FGFR2, GAN, GIPC2, HLF, HOOK2, LANCL3, LRP4, NPY1R, PAIP2B, PAMR1, PDZD2, PIP, PLAGL1, PLLP, POU2F3, PTPN13, PTPN21, PTPN3, PTPRF, RALGDS, RERGL, RORA, SCEL, SCGB2A1,
SCGB2A2, SGCG, SLC27A6, SYT8, TMEM254, TNNI2, TSPAN8, TUFT1, WIF1, ZBTB16
